Organism: Homo sapiens
Source: ChEA3, GTEx co-expression library
Content: the 300 genes whose expression follows the factor's most closely across GTEx samples

Co-expressed genes (300):
HOXA9, HOXA7, MID2, HOXC-AS1, DNAJB6, CLIP1, FOXN3, CDYL, PRKRA, ZNF16, KIF13A, THAP11, LDAF1, SNX21, MOB2, FOXJ2, PTPN14, MEF2D, HOXC9, CASZ1, ZNF777, ASB2, SGCA, HOXC10, PARD3,
C1orf21, HOXA10, FYCO1, LRRC47, NXN, EEF2K, DDX19A, NFIC, SVIL, SYNC, WDR70, RAD23A, PLCD4, CYB5R1, SPEG, FBXO42, MN1, FANCE, PREP, FHL3, SLAIN2, RASA4, TACC2, LMO1, SETD7,
TBX15, PDCL3, RASA4B, AMOTL1, PRKAB2, MBNL1-AS1, EHBP1L1, DLGAP4, KEAP1, AP4E1, ALG1L1P, KLHL21, PDLIM3, AKT1S1, UBOX5, UBE2G1, RAB12, CNBP, RPTOR, STIM1, UBAC1, JSRP1, TEAD3, CUL4A, TAF3,
IDE, INKA1, EN1, ASB12, PYGM, RPA1, ZNF343, FHIP1A, MYOZ1, LBX1, ZNF865, WHAMM, ABRAXAS2, FBXO28, SYPL2, TBX1, MAFA, FEM1A, RAPSN, PSMD7, HSPB6, HOXA3, NEDD4, TMEM11, FHL1,
UTP11, KPNA4, MAF1, TPM2, NGDN, LINC02541, TMOD4, TNNT1, MBNL1, TMEM237, NMNAT3, USP39, TIMM29, MYO18A, PSMD3, ALKBH3, ADCY9, ARID1B, MAP2K7, PPP2R3A, STAC3, MITF, SSPN, OPTN, HOXA10-AS,
HIF1AN, ZNF768, INO80, NR1H2, SRP68, MAPKAPK5, TBC1D17, RPAP1, ACVR2A, DMXL2, EEPD1, PRKAR2A, CIART, PROKR1, IDI2, SH3BGR, HDAC4, BARD1, TRIM72, RORA, RYR1, KPNA6, SMTNL2, PM20D2, PRKAG3,
ANKRD23, CDKAL1, MYH14, KLF10, ECPAS, ATL2, TRIM52-AS1, MRLN, UBE3A, ZNF784, TAF12-DT, PAFAH1B2, MACROD1, ADSS1, TRDN, COPZ2, CKM, EGLN1, ENO3, CACNG1, KIF16B, KCNA7, MAP3K20, EPM2A, BRF2,
C22orf39, CACNG6, NTF4, KANSL2, CASQ1, KLHL41, MYL1, KDM3B, POPDC1-AS1, NFIX, IMMP2L, SNORA31B, POLR3E, NAF1, USP19, PROB1, PLEKHF1, CENPP, NAA30, TMEM170A, PHKG1, TNNI2, RRP15, NHEJ1, RPLP1,
MYOD1, SIX4, ZNF649, KAT14, PRCC, HOXA-AS3, CAND2, DUSP29, RPUSD4, LINC01372, HECTD1, KLHL40, ZBTB16, TENT5B, MYOT, MRPS18A, UEVLD, UBR3, SIX2, CTDSPL, PACSIN3, AHNAK2, POPDC1, JPH1, CUL5,
SLC2A4, NOL3, PITX3, MIF4GD, CHMP1B, SMAD1, CHRAC1, CAP2, THAP4, SBDS, CTDNEP1, NR1D1, DUSP13B, OGFOD1, ASB8, FEM1B, STRN3, SLC25A26, CSDE1, FAM185A, OSBPL11, KLHL30, SYNPO2, ITIH6, TMEM43,
TNNC2, TMEM233, TRIM7, AAMDC, ART1, SUFU, RWDD2B, DMD, ZW10, NFE2L1, BICRA, CACNA1S, ARID5B, WWP1, TNNI1, UBE3C, PPTC7, GATA3, GAL3ST4, LONRF1, PSMC2, PRICKLE3, B3GALNT2, SEC23B, CGB7,
MYL11, CFL2, CTCF, PITPNM1, MUSTN1, HS3ST6, AHDC1, UBXN2A, SNX15, NAA50, PIAS3, PDE4D, HSPB8, AKAP8, ABCF1, LINGO4, ATP2A1, BOLA1, ANKRD35, PDAP1, FLII, CAV3, PHKA1, ZBTB45, PYGO1

Transcription factor: ZNF703 (zinc finger protein 703)
